Disease: autosomal recessive limb-girdle muscular dystrophy type 23
Species: Homo sapiens
Database: Rat Genome Database disease ontology annotations
Description: An autosomal recessive limb-girdle muscular dystrophy characterized by slowly progressive proximal muscle weakness primarily affecting the lower limbs and resulting in gait difficulties that has material basis in y homozygous or compound heterozygous mutation in the LAMA2 gene on chromosome 6q22.
Identifier: DOID:0061132
Synonyms: autosomal recessive limb-girdle muscular dystrophy 23; LGMDR23
Parent terms: is a autosomal recessive limb-girdle muscular dystrophy
Evidence codes: IAGP association of genotype and phenotype

Genes annotated directly (3):
- LAMA2 (laminin subunit alpha 2): IAGP from ClinVar; IAGP from OMIM; IAGP from ClinVar PMID:10022829; 11 more
- TRAPPC11 (trafficking protein particle complex subunit 11): IAGP from ClinVar PMID:25741868
- L1CAM (L1 cell adhesion molecule): IAGP from ClinVar PMID:25741868
